Organism: Homo sapiens
Source: Enrichr library DisGeNET
Set type: genes associated with a disease
Resource: https://www.disgenet.org

Genes (35):
ACD, AIMP1, AKT1, APP, BMPR2, CASP3, CAT, CCL17, CCL19, CCL27, CCR10, CD1A, CD1B, CD1C, CD1D, CDA, CDAN1, CETP, CXCL10, CXCL11, FN1, FOXF1, GATA1, GCDH, GUCY2EP,
IL16, IL4, IL9, MMRN1, PRF1, TGFB1, TGFBI, TNF, TP53, TRPV1

Gene list: Avellino corneal dystrophy
